Organism: Homo sapiens
Source: Enrichr library PheWeb 2019
Set type: genes mapped to variants associated with a trait
Resource: http://pheweb.sph.umich.edu/

Genes (27):
- ZC3H12A (zinc finger CCCH-type containing 12A)
- SEPTIN9 (septin 9)
- GLA (galactosidase alpha)
- KLHL36 (kelch like family member 36)
- BTK (Bruton tyrosine kinase)
- ATP2B2 (ATPase plasma membrane Ca2+ transporting 2)
- KLHL29 (kelch like family member 29)
- RPL36A-HNRNPH2 (RPL36A-HNRNPH2 readthrough)
- CYP2A13 (cytochrome P450 family 2 subfamily A member 13)
- HELZ (helicase with zinc finger)
- ARNT2 (aryl hydrocarbon receptor nuclear translocator 2)
- FAT1 (FAT atypical cadherin 1)
- ARMCX2 (armadillo repeat containing X-linked 2)
- GRIK3 (glutamate ionotropic receptor kainate type subunit 3)
- SPEF1 (sperm flagellar and cilia associated 1)
- ZHX2 (zinc fingers and homeoboxes 2)
- GFRA2 (GDNF family receptor alpha 2)
- SLC6A11 (solute carrier family 6 member 11)
- IRS4 (insulin receptor substrate 4)
- OPCML (opioid binding protein/cell adhesion molecule like)
- CYP2B6 (cytochrome P450 family 2 subfamily B member 6)
- PALM2AKAP2 (PALM2 and AKAP2 fusion)
- ADISSP (adipose secreted signaling protein)
- KCTD8 (potassium channel tetramerization domain containing 8)
- TENT4B (terminal nucleotidyltransferase 4B)
- CNTN6 (contactin 6)
- TBX3 (T-box transcription factor 3)

Gene list: Disorders of carbohydrate transport and metabolism
